# fibrinogen complex

Organism: Homo sapiens
Source: Gene Ontology annotations
Aspect: cellular component
Evidence codes: IBA biological aspect of ancestor; IDA direct assay; IEA electronic annotation; IPI physical interaction; TAS traceable author statement

A highly soluble, elongated protein complex found in blood plasma and involved in clot formation. It is converted into fibrin monomer by the action of thrombin. In the mouse, fibrinogen is a hexamer, 46 nm long and 9 nm maximal diameter, containing two sets of nonidentical chains (alpha, beta, and gamma) linked together by disulfide bonds.

Genes annotated directly (8):
- FGA (fibrinogen alpha chain): part of, TAS PMID:10467729; IDA PMID:16846481; IDA PMID:18676163; IPI PMID:19296670; 3 more
- FGB (fibrinogen beta chain): part of, IDA PMID:16846481; IDA PMID:18676163; IPI PMID:19296670; IDA PMID:6688356; 2 more
- FGG (fibrinogen gamma chain): part of, IDA PMID:16846481; IDA PMID:18676163; IPI PMID:19296670; IDA PMID:6451630; 3 more
- FGL1 (fibrinogen like 1): part of, TAS PMID:8390249
- FGL2 (fibrinogen like 2): part of, TAS PMID:7642106
- FN1 (fibronectin 1): part of, IPI PMID:20541508; IDA PMID:3997886
- SERPINF2 (serpin family F member 2): part of, IDA PMID:17317851
- THBS1 (thrombospondin 1): part of, IDA PMID:3997886

Identifier: GO:0005577
Synonyms: fibrinogen
Parent terms: is a extracellular protein-containing complex
